NONHSAG010809
Homo sapiens, miEAA, NPInter precursor

microRNAs (5):
hsa-mir-320a, hsa-mir-181d, hsa-mir-137, hsa-mir-421, hsa-mir-6766
